response to vitamin D (GO:0033280)
Mus musculus, miEAA, GO Annotations indirect mature

microRNAs (9):
- mmu-miR-124-3p
- mmu-miR-181a-5p
- mmu-miR-181b-5p
- mmu-miR-181c-5p
- mmu-miR-181d-5p
- mmu-miR-27a-3p
- mmu-miR-3065-5p
- mmu-miR-340-5p
- mmu-miR-377-3p
